# REPIN1 (replication initiator 1)

Organism: Homo sapiens
Source: ChEA3 tissue library, brain
Content: genes co-expressed with the factor in samples of this tissue

Co-expressed genes (300):
EEF2, FSCN1, GNB2, KHSRP, ATXN2L, FASN, H1-10, TRIM28, MARCKSL1, CFL1, PPDPF, SF3A2, LLGL1, DDR1, SCRIB, HNRNPUL1, U2AF2, FUS, YBX1, FADS2, PTBP1, SF1, TMEM259, TTYH3, PCBP1,
SEPTIN9, GNAI2, MAZ, AKT1, PRKCSH, PRRC2A, CDK16, PLXNB2, AGRN, BAG6, RPL28, LMNB2, ILF3, RALY, TMEM132A, CIRBP, PKN1, PSMD3, SMARCA4, TTYH1, MLLT1, SLC25A6, GANAB, RPL4, TCF3,
NOP53, UBE2I, ABHD17A, RPL8, SRRM2, SSBP4, EIF4A1, PBX2, EWSR1, TNRC18, TRAF7, NOTCH1, HCFC1, PRMT1, DBN1, KDELR1, MTA1, OAZ1, NES, CDC34, VCP, TKT, RPL11, SREBF2, EIF4H,
CTDNEP1, MBD3, INPPL1, POLR2A, RPL30, PCBP2, BTBD2, ARVCF, PHC2, CSNK1D, RPL7A, MIDN, LRP5, SDF4, FBRS, WIZ, RPL18, INTS1, ARHGDIA, CIC, IGFBP2, HS6ST1, CNOT12, AP3D1, FOXP4,
B4GALNT4, MCL1, MKNK2, CRB2, RPS2, EIF5A, PHB2, MRFAP1, BCAR1, SMARCD1, APH1A, SBF1, DAG1, ZFAND3, SNRNP70, RGMA, MXD4, DGCR2, BRD2, RPL37, PRPF19, ABL1, RPL14, KDM6B, SGTA,
CHD4, ATF4, SF3A1, PFN1, LRP3, RPS16, RPL19, RPS17, KDM5C, CD81, NOTCH3, RPL10A, HDGF, LRRC4B, PLCG1, DCAF15, HNRNPAB, TSSK5P, PTTG1IP, SRM, PTOV1, RPL6, HNRNPK, GNAS, VARS1,
CSNK1E, ATP6V0C, BTF3, RPL35, SZRD1, FBXL19, RABL6, RAB5C, TRIM8, ZMIZ2, SLC2A1, NACC1, CCAR2, MGAT4B, KHDRBS1, RPSA, ISYNA1, ERF, MACROH2A1, COTL1, USP19, CADM4, EIF4G1, RP11-234N17.1, EPN1,
PTMS, RNF40, LSS, MZT2B, DPYSL4, FAU, SND1, GPC1, SURF4, OBSL1, GOLGA2P7, RPLP2, MACROH2A2, RNF44, RPL22, HNRNPA3, PPP1R14B, NELFB, LMNB1, ACTN4, LAMA5, CSNK1G2, HNRNPM, RPS5, RAB1B,
RAVER1, PLXNB1, SRC, SOX2, UBTF, HIRA, ZNF316, RPL24, CORO1B, PTPRF, CD276, TRIR, MIF, CNTFR, CIZ1, CHTF8, FZR1, FBRSL1, RALGDS, TAF1C, APC2, UPF1, GNA12, RPS9, ZNF865,
SNRPA, SEC61A1, PCBP4, TBC1D16, ATN1, EFNA2, SLC6A8, HMGA1, SAFB, SLC75A1, MIB2, CARM1, ZNF512B, SCAF1, UNC119B, UBA1, CALR, GPX1, SMARCB1, TUBB2B, STRN4, ADRM1, SELENON, MED25, MTA2,
CTB-63M22.1, CPSF1, CLUH, LZTS2, DOT1L, EMC10, ARF1, LPCAT1, RAB11B, RANBP1, PABPC1, ADAMTS7, RAI1, MOGS, RHOT2, RPS8, DMPK, HES4, RPS15, MCRIP1, DVL1, USF2, IGDCC3, PLPPR3, ADGRG1,
SUPT5H, FBL, SF3B4, ZNF358, CACNG7, UBA52, CDC42EP4, RCN1, P4HB, GPSM1, ANAPC2, HSF1, PRR12, LMF2, RPS20, EHD1, PABPN1, GNB1, SKI, HNRNPL, NDST1, RPS10, RNF126, SBK1, TRAF4
